# EBF4 (EBF transcription factor 4)

Organism: Homo sapiens
Source: ChEA3 tissue library, prostate
Content: genes co-expressed with the factor in samples of this tissue

Co-expressed genes (300):
CPAMD8, CBX7, AOC3, DMPK, ADGRA2, FBLN1, ROR2, EPHB6, NOP53, ZSCAN18, TEAD3, ADAM33, STAT6, SHC2, TAGLN, ACTG2, CNN1, LIMS2, TNFSF12, ADCY5, SGSM2, HEXD, HDAC5, CACNA1H, C1S,
HEPH, EMILIN1, PPP6R2, PPP1R12C, ITGA7, SEMA4C, FAIM2, FCGRT, SORBS3, DTX3, PRKD2, COL18A1, COL27A1, CALCOCO1, GSN, INSR, SPEG, OBSL1, FOXF1, DES, ACTA2, RASD2, PHF1, TGFB1I1, MYH11,
CES1, TNS2, C3, ZBTB4, PDGFRB, STAT5B, NUCB1, FAM193B, WNT5B, TPM2, ADAMTS10, SYMPK, MATN2, LTBP4, ZNF853, ANGPTL2, PGM5, SMTN, ZNF423, JPH2, PDLIM7, ARHGEF17, MAOB, C1R, MYLK,
TMEM63A, FHIP2B, EYA2, DUSP1, WNK4, DDX39B, SYNGR1, MYO15B, NECTIN2, SOD3, NXF1, TLE2, SLC22A17, TUBGCP6, NISCH, PCDH10, CTDSP2, SLC27A1, CHRDL1, MASP1, RASL12, RBPMS, MAP3K3, C7, PARM1,
SUN2, MLLT6, SERPING1, UBA7, PALM, BCAM, CPXM1, TNS1, FAM107A, WHRN, PTN, PIP5K1C, A2M, GMPR, COL4A2, ISLR, NDRG2, PDZRN3, NXPH3, GABBR1, JPH4, ZC3H7B, CRY2, ADAMTSL2, KANK2,
C4A, PLXND1, JAM3, MAN2C1, EPAS1, BOC, GGT5, PLXNB1, SLC12A4, MYO9B, IRAG1, TRANK1, DOCK6, EXD3, SIDT2, P2RX1, PLIN4, TPSAB1, EVA1C, SMAD7, PPP1R13B, ELN, DENND2B, PKD1, PNMA8B,
CSRP1, KANK1, PTGIS, CST3, PAGE4, SIGLEC1, TSPAN18, FGFR1, SGSM3, FNBP1, DCN, TSPOAP1, JUNB, CD74, HLA-E, SOX13, TCF21, CYP27A1, IGFBP4, SPARCL1, SERPINF1, SRF, NRBP2, MYL9, ZFP36L2,
CHKB, KAT8, CDS2, FBXW4, SH2B1, MBD6, ADHFE1, TSC22D3, TIMP3, MEIS3, SPON1, SEMA4D, NATD1, PLEKHA4, HSPB8, KSR1, ACE, HLA-DRB1, PER1, ARHGEF40, SNRNP70, MMP2, KIF13B, GIGYF1, ARHGAP1,
SHFL, ALDH1A2, HGSNAT, CLIP3, LRP1, NWD1, MAPK8IP3, PPP1R16B, PRDM8, ITPKB, MAU2, PYGM, NPDC1, KMT2B, TSPAN9, PTOV1, FES, VIPR1, PCP4, PTGDS, LENG8, CTDSP1, ENG, FLNA, AXIN2,
DNAAF9, PILRB, MRGPRF, HLA-C, TJAP1, PML, CIC, ZDHHC1, ATF6B, EFEMP2, STAT5A, SLC24A3, TSC2, CX3CL1, ZNF862, GTF2IRD2B, RERG, TRIM8, CFD, JUN, CUX2, ACACB, HSF4, GNPTG, ADD1,
USP20, CRAMP1, COL14A1, NID2, COL4A1, SCUBE2, TPSB2, RHOB, LCAT, TEP1, SIN3B, FOXP4, PHYHD1, WFDC1, MFGE8, DHX58, MYOCD, A4GALT, SVIL, ARRDC2, KCNK3, PAMR1, GTPBP1, CYTH1, FURIN,
PLXNB2, ASB2, ST6GAL1, MAP3K5, MFAP4, ADA2, POU6F1, CD93, SYT7, PACS1, PRX, PPP1R1B, DAAM2, VANGL2, IL3RA, NFATC4, MCAM, CRISPLD2, RASIP1, NINL, TTLL3, NID1, FHL1, TBC1D17, DGLUCY
